Organism: Schizosaccharomyces pombe
Source: Gene Ontology annotations
Aspect: cellular component
Evidence codes: IBA biological aspect of ancestor; IDA direct assay; IEA electronic annotation; ISS sequence or structural similarity

Genes annotated directly (5):
- bet3 (TRAPP complex subunit Bet3): is active in, IBA
- imt1 (inositol phosphorylceramide mannosyltransferase activity Imt1): is active in, IDA PMID:20388730
- imt2 (mannosyltransferase Imt2): is active in, IDA PMID:20388730 | located in, IEA
- imt3 (mannosyltransferase Imt3): is active in, IDA PMID:20388730 | located in, IEA
- svf1 (ER to Golgi ceramide transport protein, lipocalin superfamily Svf1): is active in, ISS | located in, ISS

GO term: cis-Golgi network membrane
The lipid bilayer surrounding any of the compartments that make up the cis-Golgi network.
Identifier: GO:0033106
Synonyms: cis Golgi network membrane
Parent terms: is a bounding membrane of organelle; part of cis-Golgi network
